acyl-CoA oxidase activity
Candida tropicalis MYA-3404, Gene Ontology annotations

Catalysis of the reaction: a 2,3-saturated acyl-CoA + O2 = a (2E)-enoyl-CoA + H2O2.

Identifier: GO:0003997
Parent terms: is a oxidoreductase activity, acting on the CH-CH group of donors, oxygen as acceptor
Aspect: molecular function
Evidence codes: IEA electronic annotation

Genes annotated directly (3):
- POX1 (Pox1p): enables, IEA
- POX1-3 (acyl-CoA oxidase): enables, IEA
- PXP2 (Pxp2p): enables, IEA
